Organism: Homo sapiens
Source: DisGeNET, curated associations
Class: Congenital Abnormality

Associated genes (7):
- DDX6 (DEAD-box helicase 6): score 0.30; GENOMICS_ENGLAND; 1 papers
- FGD1 (FYVE, RhoGEF and PH domain containing 1): score 0.30; CTD; 3 papers
- TGFB2 (transforming growth factor beta 2): score 0.30; CTD; 1 papers
- APC2 (APC regulator of Wnt signaling pathway 2): score 0.30; GENOMICS_ENGLAND; 1 papers
- WDR37 (WD repeat domain 37): score 0.30; GENOMICS_ENGLAND; 1 papers
- SUZ12 (SUZ12 polycomb repressive complex 2 subunit): score 0.30; GENOMICS_ENGLAND; 1 papers
- SAMD9 (sterile alpha motif domain containing 9): score 0.30; CTD; 1 papers

Disease: Urogenital Abnormalities
UMLS: C0042063
